Set: TG(20:0/22:6(4Z,7Z,10Z,13Z,16Z,19Z)/20:4(8Z,11Z,14Z,17Z))
Species: Homo sapiens
Database: Harmonizome dataset HMDB Metabolites of Enzymes
Link: http://www.hmdb.ca/metabolites/HMDB46226
Set type: metabolite
Association: protein-metabolite associations by manual literature curation
Measurement: association by literature curation

Genes (34):
- APOA1 (apolipoprotein A1)
- APOA4 (apolipoprotein A4)
- APOA5 (apolipoprotein A5)
- APOB (apolipoprotein B)
- APOC3 (apolipoprotein C3)
- APOE (apolipoprotein E)
- CD36 (CD36 molecule (CD36 blood group))
- CEL (carboxyl ester lipase)
- CES1 (carboxylesterase 1)
- CETP (cholesteryl ester transfer protein)
- CPT1A (carnitine palmitoyltransferase 1A)
- CPT1B (carnitine palmitoyltransferase 1B)
- CPT2 (carnitine palmitoyltransferase 2)
- DGAT1 (diacylglycerol O-acyltransferase 1)
- DGAT2 (diacylglycerol O-acyltransferase 2)
- LIPA (lipase A, lysosomal acid type)
- LIPC (lipase C, hepatic type)
- LIPE (lipase E, hormone sensitive type)
- LIPF (lipase F, gastric type)
- LIPG (lipase G, endothelial type)
- LPL (lipoprotein lipase)
- MGLL (monoglyceride lipase)
- MOGAT1 (monoacylglycerol O-acyltransferase 1)
- MOGAT2 (monoacylglycerol O-acyltransferase 2)
- MOGAT3 (monoacylglycerol O-acyltransferase 3)
- MTTP (microsomal triglyceride transfer protein)
- P4HB (prolyl 4-hydroxylase subunit beta)
- PLB1 (phospholipase B1)
- PNLIP (pancreatic lipase)
- PNLIPRP1 (pancreatic lipase related protein 1)
- PNLIPRP2 (pancreatic lipase related protein 2 (gene/pseudogene))
- PNPLA3 (patatin like domain 3, 1-acylglycerol-3-phosphate O-acyltransferase)
- PNPLA4 (patatin like domain 4, phospholipase and triacylglycerol lipase)
- SLC27A1 (solute carrier family 27 member 1)
